Organism: Homo sapiens
Source: Enrichr library Rummagene signatures
Set type: gene sets mined from supplementary tables of open-access papers
Resource: https://rummagene.com/

Labelled down (409):
AACS, ABCB8, ABCC4, ABLIM1, ABLIM3, ACBD3, ACTR3B, AGO4, AGPAT5, ANKRD11, ANKRD13C, ANKS3, APBB2, ARHGAP29, ARID2, ARMC2, ASPHD1, ASPSCR1, ATF7IP2, ATG5, ATP2B2, ATP9B, ATR, BABAM2, BACH2,
BCAS3, BCL11A, BCL7C, BDH1, BEND6, BICDL1, BICRAL, BMAL2, BORCS5, BRF1, BRINP1, CABLES1, CABP1, CACNB4, CAND2, CCDC57, CCDC66, CCDC93, CD2AP, CDC14B, CDC14C, CDC25B, CDHR1, CDR2, CDYL,
CELF1, CENPP, CEP164, CERS4, CFAP221, CHD1L, CHST11, CHURC1-FNTB, CIRBP, CLEC2L, CMC2, COL8A1, COQ4, CORO6, CPNE7, CRK, CRYL1, CSGALNACT1, CTNNBIP1, CYP4X1, CYRIB, DAP3, DAPK1, DCAKD, DGKI,
DHTKD1, DIP2A, DIS3L2, DLG5, DLGAP1, DLGAP2, DLGAP4, DNMT3A, DPP10, DRC4, EEFSEC, EFCAB6, EML6, ENAH, ERCC8, ESCO1, ETV5, EXOC1, EXT1, FAM222B, FAM78B, FAM81A, FAT1, FBF1, FBXO16,
FBXO36, FDPS, FKTN, FMN2, FNBP4, FNTB, FSHR, GABRG3, GALNT1, GALNT14, GALNT17, GAREM1, GARNL3, GATAD2B, GBF1, GIPC1, GMDS, GNA12, GON4L, GPCPD1, GPR107, GRAMD1B, GRK4, GTF2F2, GUCY1A1,
GYS1, HECTD4, HGSNAT, HIP1, HIVEP3, HLCS, HMGA2, HS2ST1, HS3ST1, HS3ST4, HSD17B14, HTR2C, ICA1, ICA1L, INO80, IP6K1, ITFG1, KAT6B, KATNIP, KAZN, KCNH1, KCNH3, KCNIP1, KDM7A, KIAA1217,
KIAA1671, KLHDC10, KLHL18, KLHL22, KLHL32, KMT2B, KYAT1, LARP4B, LDLRAD4, LIN52, LMLN, LRRC8B, LRRFIP1, LRRN2, MACF1, MACROH2A1, MAN2A1, MAP3K13, MAP6, MARCHF4, MAST2, MCU, MGA, MICAL3, MICU2,
MKX, MLXIP, MMD2, MRRF, MSH3, MSRB3, MTG2, MTHFD1L, MTMR4, MTR, MYO19, MYO1D, MYO5C, MYO6, MYOCD, N4BP2L1, NAB1, NEK10, NEURL1, NEURL1B, NFAT5, NFATC2IP, NIPSNAP1, NLK, NLN,
NMRAL1, NPAS2, NR6A1, NRBP2, NXPH2, ODF2, OLFM2, OSBP2, PALM2AKAP2, PARN, PATJ, PCSK7, PDCD5, PDE10A, PDE7A, PDIA5, PER2, PFKFB3, PHACTR3, PHACTR4, PID1, PIGG, PIGL, PITPNC1, PLAGL1,
PLEKHM1, PLPP3, POC1B, POP1, PPARGC1B, PPM1H, PPP6R2, PRICKLE1, PRKAA2, PRKN, PRKRIP1, PRMT7, PRR16, PSEN1, PSME4, PTCH2, PTPN9, PTPRG, PTPRS, PTPRT, QRICH1, R3HCC1L, R3HDM2, RAB11FIP4, RABEPK,
RABL2A, RABL2B, RAD54L2, RAI1, RALGPS1, RANBP10, RAPGEF1, RAPGEFL1, RASGEF1C, RBBP8, RBFOX3, RBM6, REEP1, REPS1, RFLNA, RGS11, RHOBTB1, RIC1, RMDN2, RNF111, RNF213, RNF24, RNF38, RPH3A, RPS6KL1,
RUNX1T1, SANBR, SCAI, SCARB1, SCFD2, SCN9A, SCPEP1, SEC14L5, SEC63, SEMA5B, SENP5, SGCZ, SH3D19, SH3PXD2A, SH3RF3, SHANK1, SHANK2, SHISA9, SIDT1, SIL1, SIPA1L3, SLC13A3, SLC1A2, SLC20A2, SLC22A10,
SLC22A25, SLC22A9, SLC23A2, SLC25A12, SLC25A13, SLC25A33, SLC25A37, SLC26A8, SLC27A4, SLC35H1, SLC7A6, SMARCC1, SMARCD3, SMG6, SMYD2, SNX29, SNX29P2, SNX4, SOBP, SORCS2, SPATA7, SPIRE2, SREBF1, SRGAP2, SRRM3,
SSX2IP, ST3GAL2, ST6GAL2, STK39, STX1A, STX3, SULT1A1, SULT1A2, SULT1A3, SULT1A4, SUMF1, SUMF2, SUSD1, SUSD4, SV2B, SYNDIG1, SYT12, TANGO6, TARBP1, TBC1D30, TBC1D4, TBC1D9, TECPR1, TENM3, TENM4,
TFCP2, TMEM117, TMEM120B, TMEM132B, TMEM168, TMEM175, TMEM266, TMEM62, TMEM87A, TNKS2, TP53BP1, TRAK2, TRPC3, TRPM2, TTC13, TTC7A, TUBGCP5, TYW1, TYW1B, UGGT2, UNC13A, UROS, USP13, USP42, UTP6,
VEZT, VIPR1, VKORC1L1, VPS9D1, VTI1A, VWA5B2, WBP2NL, WDR31, WDR37, WIPF2, WNK2, WSB1, WSCD2, XKR6, XPC, XXYLT1, YY1AP1, ZER1, ZFP64, ZFPM2, ZFR2, ZFYVE28, ZHX3, ZMYM5, ZNF276,
ZNF532, ZNF609, ZNF821, ZNF846, ZNF880, ZNRF1, ZNRF3, ZSWIM5, ZSWIM6

Gene list: PMC9710780-pone.0278155.s001.xlsx-Down-reg DEG-L56
Study: PMC9710780
